Organism: Canis lupus familiaris
Source: Gene Ontology annotations
Aspect: biological process
Evidence codes: IEA electronic annotation

Genes annotated directly: involved in, IEA (4):
CEP85, NUP62, RBM14, CCDC61

Further genes annotated to more specific terms (25):
- A0A8I3NMZ8
- C2CD3
- CCDC57 (coiled-coil domain containing 57)
- CCP110 (centriolar coiled-coil protein 110)
- CDK2 (cyclin dependent kinase 2)
- CDK5RAP2 (CDK5 regulatory subunit associated protein 2)
- CEP135 (centrosomal protein 135)
- CEP152 (centrosomal protein 152)
- CEP295 (centrosomal protein 295)
- CEP44 (centrosomal protein 44)
- CEP63 (centrosomal protein 63)
- CEP72 (centrosomal protein 72)
- CETN1 (centrin 1)
- CETN2 (centrin 2)
- CETN4 (centrin 4)
- CNTROB
- CPAP
- DEUP1
- KIAA0753 (KIAA0753)
- PLK4 (polo like kinase 4)
- POC5 (POC5 centriolar protein)
- RTTN (rotatin)
- SASS6
- WDR62 (WD repeat domain 62)
- WDR90 (WD repeat domain 90)

GO term: centriole assembly
A cellular process that results in the assembly of one or more centrioles.
Identifier: GO:0098534
Parent terms: is a microtubule organizing center organization; is a membraneless organelle assembly
Child terms with annotated genes: centriole replication (26); de novo centriole assembly (4)
